GO term: regulation of cell proliferation involved in tissue homeostasis
Species: Rattus norvegicus
Database: Gene Ontology annotations
Description: Any process that modulates the frequency, rate or extent of cell proliferation resulting in the maintenance of a steady-state number of cells within a tissue.
Identifier: GO:0060784
Parent terms: is a regulation of cell population proliferation; part of homeostasis of number of cells within a tissue
Aspect: biological process
Evidence codes: ISO sequence orthology; ISS sequence or structural similarity

Genes annotated directly (1):
- Sox9 (SRY-box transcription factor 9): acts upstream of or within, ISO | involved in, ISS
